GO term: regulation of oogenesis
Species: Danio rerio
Database: Gene Ontology annotations
Description: Any process that modulates the frequency, rate or extent of oogenesis.
Identifier: GO:1905879
Synonyms: regulation of ovum development
Parent terms: is a regulation of multicellular organismal process; is a regulation of cell development; is a regulation of reproductive process
Regulates: regulates oogenesis
Child terms with annotated genes: regulation of oocyte development (1); positive regulation of oogenesis (1)
Aspect: biological process
Evidence codes: IDA direct assay; IGI genetic interaction; IMP mutant phenotype

Genes annotated directly (4):
- tp53 (tumor protein p53): acts upstream of or within, IGI with ZFIN:ZDB-GENO-230928-1 PMID:35042909
- tdrd6a (tudor domain containing 6a): involved in, IDA PMID:30086300
- igf3 (insulin-like growth factor 3): acts upstream of or within, IMP PMID:33276384
- brca2 (BRCA2 DNA repair associated): acts upstream of or within, IGI with ZFIN:ZDB-GENO-230928-1 PMID:35042909

Further genes annotated to more specific terms (2):
smad2, zar1
